Organism: Mus musculus
Source: Mouse Genome Informatics, Mammalian Phenotype annotations of single-gene genotypes

Genes whose perturbation gives this phenotype (101):
- Adam17 (a disintegrin and metallopeptidase domain 17): Adam17<tm1Imx>/Adam17<tm1Imx> PMID:9812885
- Adgrg6 (adhesion G protein-coupled receptor G6): Adgrg6<em2Jlp>/Adgrg6<em2Jlp> PMID:34767447
- Armh3 (armadillo-like helical domain containing 3): Armh3<tm1a(EUCOMM)Wtsi>/Armh3<tm1a(EUCOMM)Wtsi> PMID:29539633
- Arnt (aryl hydrocarbon receptor nuclear translocator): Arnt<tm1Mcs>/Arnt<tm1Mcs> PMID:11124810
- Baiap2 (brain-specific angiogenesis inhibitor 1-associated protein 2): Baiap2<Gt(XG757)Byg>/Baiap2<Gt(XG757)Byg> PMID:28067313
- Bap1 (Brca1 associated protein 1): Bap1<tm1a(EUCOMM)Hmgu>/Bap1<tm1a(EUCOMM)Hmgu> PMID:29539633
- Bcl9l (B cell CLL/lymphoma 9-like): Bcl9l<tm1Taki>/Bcl9l<tm1Taki> PMID:22109522
- Birc6 (baculoviral IAP repeat-containing 6): Birc6<tm1Sjen>/Birc6<tm1Sjen> PMID:15485903
- Braf (B-Raf proto-oncogene, serine/threonine kinase): Braf<tm1.1Sva>/Braf<tm1.1Sva> PMID:16432225
- Brca1 (breast cancer 1, early onset): Brca1<tm1Mak>/Brca1<tm1Mak> PMID:8674108
- Ccdc134 (coiled-coil domain containing 134): Ccdc134<tm1.2Jhua>/Ccdc134<tm1.2Jhua> PMID:29115376
- Cdh1 (cadherin 1): Cdh1<tm1.1Mpst>/Cdh1<tm1.1Mpst> PMID:20652949
- Cdk7 (cyclin dependent kinase 7): Cdk7<Gt(D032B11)Wrst>/Cdk7<Gt(D032B11)Wrst> PMID:22505032
- Cdx2 (caudal type homeobox 2): Cdx2<tm1Fbe>/Cdx2<tm1Fbe> PMID:15788452
- Cert1 (ceramide transporter 1): Cert1<tm1a(KOMP)Wtsi>/Cert1<tm1a(KOMP)Wtsi> PMID:29539633
- Chm (CHM Rab escort protein): Chm<tm1Jvdh>/Chm<+> PMID:15242790; Chm<tm1Jvdh>/Y PMID:15242790
- Commd10 (COMM domain containing 10): Commd10<tm1a(EUCOMM)Wtsi>/Commd10<tm1a(EUCOMM)Wtsi> PMID:29539633
- Coq4 (coenzyme Q4): Coq4<tm1a(EUCOMM)Wtsi>/Coq4<tm1a(EUCOMM)Wtsi> PMID:29539633
- Crls1 (cardiolipin synthase 1): Crls1<tm1a(EUCOMM)Wtsi>/Crls1<tm1a(EUCOMM)Wtsi> PMID:29539633
- Ddx42 (DEAD box helicase 42): Ddx42<tm1b(EUCOMM)Wtsi>/Ddx42<tm1b(EUCOMM)Wtsi> PMID:29539633
- Dennd4c (DENN domain containing 4C): Dennd4c<tm1b(EUCOMM)Wtsi>/Dennd4c<tm1b(EUCOMM)Wtsi> PMID:29539633
- Denr (density-regulated protein): Denr<tm1b(KOMP)Wtsi>/Denr<tm1b(KOMP)Wtsi> PMID:29539633
- Dhodh (dihydroorotate dehydrogenase): Dhodh<tm1b(EUCOMM)Wtsi>/Dhodh<tm1b(EUCOMM)Wtsi> PMID:29539633
- Dhx35 (DEAH-box helicase 35): Dhx35<tm1b(EUCOMM)Wtsi>/Dhx35<tm1b(EUCOMM)Wtsi> PMID:29539633
- Dnajc8 (DnaJ heat shock protein family (Hsp40) member C8): Dnajc8<tm1b(KOMP)Wtsi>/Dnajc8<tm1b(KOMP)Wtsi> PMID:29539633
- Dnmt3l (DNA methyltransferase 3-like): Dnmt3l<tm1Bes>/Dnmt3l<tm1Bes> PMID:11719692
- Dpm1 (dolichyl-phosphate mannosyltransferase subunit 1, catalytic): Dpm1<tm1b(KOMP)Wtsi>/Dpm1<tm1b(KOMP)Wtsi> PMID:29539633
- Egfr (epidermal growth factor receptor): Egfr<Vel>/Egfr<Vel> PMID:15020428
- Eif3h (eukaryotic translation initiation factor 3, subunit H): Eif3h<tm1a(EUCOMM)Hmgu>/Eif3h<tm1a(EUCOMM)Hmgu> PMID:29539633
- Eomes (eomesodermin): Eomes<tm1Apr>/Eomes<tm1Apr> PMID:10716450; Eomes<tm1.1Rob>/Eomes<tm1.1Rob> PMID:18171685
- Ern1 (endoplasmic reticulum to nucleus signalling 1): Ern1<tm1Tiw>/Ern1<tm1Tiw> PMID:19805353
- Esrrb (estrogen related receptor, beta): Esrrb<tm1Vgi>/Esrrb<tm1Vgi> PMID:9285590
- Esx1 (extraembryonic, spermatogenesis, homeobox 1): Esx1<tm1Bhr>/Esx1<tm1Bhr> PMID:9806555; Esx1<tm1Bhr>/Y PMID:9806555; Esx1<tm1Bhr>/Esx1<+> PMID:9806555
- Ets2 (Ets proto-oncogene 2, transcription factor): Ets2<tm1Rgo>/Ets2<tm1Rgo> PMID:9573048
- Fbxo5 (F-box protein 5): Fbxo5<tm1Dlim>/Fbxo5<tm1Dlim> PMID:16809773
- Fgfr2 (fibroblast growth factor receptor 2): Fgfr2<tm1Cxd>/Fgfr2<tm1Cxd> PMID:9435295
- Fhip1a (FHF complex subunit HOOK interacting protein 1A): Fhip1a<tm1b(EUCOMM)Wtsi>/Fhip1a<tm1b(EUCOMM)Wtsi> PMID:29539633
- Foxd3 (forkhead box D3): Foxd3<tm2Lby>/Foxd3<tm2Lby> PMID:16039639; Foxd3<tm1Lby>/Foxd3<tm1Lby> PMID:16039639
- Gpatch1 (G patch domain containing 1): Gpatch1<em1(IMPC)Wtsi>/Gpatch1<em1(IMPC)Wtsi> PMID:29539633
- Gtpbp3 (GTP binding protein 3): Gtpbp3<tm1a(KOMP)Wtsi>/Gtpbp3<tm1a(KOMP)Wtsi> PMID:29539633
- H13 (histocompatibility 13): H13<tm1b(KOMP)Wtsi>/H13<tm1b(KOMP)Wtsi> PMID:29539633
- Hsp90ab1 (heat shock protein 90 alpha (cytosolic), class B member 1): Hsp90ab1<Gt(pGT1.8geo)1Pgr>/Hsp90ab1<Gt(pGT1.8geo)1Pgr> PMID:10654595
- Il11ra1 (interleukin 11 receptor subunit alpha 1): Il11ra1<tm1Gos>/Il11ra1<tm1Gos> PMID:9679067
- Itgav (integrin alpha V): Itgav<tm1Hyn>/Itgav<tm1Hyn> PMID:9827803
- Itgb1 (integrin beta 1 (fibronectin receptor beta)): Itgb1<tm1Lscd>/Itgb1<tm1Lscd> PMID:7544312
- Krt8 (keratin 8): Krt8<tm1Rgo>/Krt8<tm1Rgo> PMID:12771125
- L3mbtl2 (L3MBTL2 polycomb repressive complex 1 subunit): L3mbtl2<tm2a(EUCOMM)Wtsi>/L3mbtl2<tm2a(EUCOMM)Wtsi> PMID:29539633
- Lama5 (laminin, alpha 5): Lama5<tm1Jhm>/Lama5<tm1Jhm> PMID:9852162
- Ldoc1 (regulator of NFKB signaling): Ldoc1<tm1.1Tmki>/Ldoc1<tm1.1Tmki> PMID:25468940; Ldoc1<tm1.1Tmki>/Y PMID:25468940
- Map2k1 (mitogen-activated protein kinase kinase 1): Map2k1<tm1.1Bacc>/Map2k1<tm1.1Bacc> PMID:19219045
- Mapk1 (mitogen-activated protein kinase 1): Mapk1<tm1Melo>/Mapk1<tm1Melo> PMID:14502223
- Mapk14 (mitogen-activated protein kinase 14): Mapk14<tm1Nbr>/Mapk14<tm1Nbr> PMID:10949032; Mapk14<tm3.1(Mapk11)Nbr>/Mapk14<tm3.1(Mapk11)Nbr> PMID:21768366
- Med20 (mediator complex subunit 20): Med20<em1(IMPC)J>/Med20<em1(IMPC)J> PMID:30571656
- Med23 (mediator complex subunit 23): Med23<em1(IMPC)Wtsi>/Med23<em1(IMPC)Wtsi> PMID:29539633
- Mfn2 (mitofusin 2): Mfn2<tm1Dcc>/Mfn2<tm1Dcc> PMID:12527753
- Mpi (mannose phosphate isomerase): Mpi<Gt(OST90588)Lex>/Mpi<Gt(OST90588)Lex> PMID:16339137
- Mtor (mechanistic target of rapamycin kinase): Mtor<tm1Yam>/Mtor<tm1Yam> PMID:15254238; Mtor<tm1.1Koz>/Mtor<tm1.1Koz> PMID:15485918
- Myc (Myc proto-oncogene, bHLH transcription factor): Myc<tm1Atp>/Myc<tm1Atp> PMID:18550708
- Nadk2 (NAD kinase 2, mitochondrial): Nadk2<tm1b(EUCOMM)Wtsi>/Nadk2<tm1b(EUCOMM)Wtsi> PMID:29539633
- Ncoa6 (nuclear receptor coactivator 6): Ncoa6<tm1.1Jkr>/Ncoa6<tm1.1Jkr> PMID:12446700
- Ndufb8 (NADH:ubiquinone oxidoreductase subunit B8): Ndufb8<tm1a(EUCOMM)Wtsi>/Ndufb8<tm1a(EUCOMM)Wtsi> PMID:29539633
- Nek9 (NIMA (never in mitosis gene a)-related expressed kinase 9): Nek9<tm1a(EUCOMM)Wtsi>/Nek9<tm1a(EUCOMM)Wtsi> PMID:29539633
- Nhlrc2 (NHL repeat containing 2): Nhlrc2<tm1a(KOMP)Wtsi>/Nhlrc2<tm1a(KOMP)Wtsi> PMID:29539633
- Noa1 (nitric oxide associated 1): Noa1<tm1Tze>/Noa1<tm1Tze> PMID:21118999
- Nrbp1 (nuclear receptor binding protein 1): Nrbp1<tm3b(EUCOMM)Wtsi>/Nrbp1<tm3b(EUCOMM)Wtsi> PMID:29539633
- Nubpl (nucleotide binding protein-like): Nubpl<tm1b(KOMP)Wtsi>/Nubpl<tm1b(KOMP)Wtsi> PMID:29539633
- Om (ovum mutant): Om/Om<+> PMID:4431024
- Pdgfb (platelet derived growth factor subunit B): Pdgfb<tm1Cbet>/Pdgfb<tm1Cbet> PMID:10419690
- Pdgfra (platelet derived growth factor receptor, alpha polypeptide): Pdgfra<tm9(Pdgfra/Fgfr1)Sor>/Pdgfra<+> PMID:12748302
- Pdgfrb (platelet derived growth factor receptor, beta polypeptide): Pdgfrb<tm1Sor>/Pdgfrb<tm1Sor> PMID:10419690
- Pgap2 (post-GPI attachment to proteins 2): Pgap2<tm1b(EUCOMM)Wtsi>/Pgap2<tm1b(EUCOMM)Wtsi> PMID:29539633
- Pigl (phosphatidylinositol glycan anchor biosynthesis, class L): Pigl<tm1b(KOMP)Wtsi>/Pigl<tm1b(KOMP)Wtsi> PMID:29539633
- Pitrm1 (pitrilysin metallepetidase 1): Pitrm1<tm1a(KOMP)Wtsi>/Pitrm1<tm1a(KOMP)Wtsi> PMID:29539633
- Pold1 (polymerase (DNA directed), delta 1, catalytic subunit): Pold1<tm1Uchi>/Pold1<tm1Uchi> PMID:19145245
- Pparg (peroxisome proliferator activated receptor gamma): Pparg<tm1Rev>/Pparg<tm1Rev> PMID:10549290
- Prl8a2 (prolactin family 8, subfamily a, member 2): Prl8a2<tm1Soar>/Prl8a2<tm1Soar> PMID:17166917
- Psph (phosphoserine phosphatase): Psph<tm1a(EUCOMM)Hmgu>/Psph<tm1a(EUCOMM)Hmgu> PMID:29539633
- Rab21 (RAB21, member RAS oncogene family): Rab21<tm1b(KOMP)Wtsi>/Rab21<tm1b(KOMP)Wtsi> PMID:29539633
- Rad23b (RAD23 homolog B, nucleotide excision repair protein): Rad23b<tm1Gvh>/Rad23b<tm1Gvh> PMID:11809813
- Rtl1 (retrotransposon Gaglike 1): Rtl1<tm1Fuis>/Rtl1<+> PMID:18176565
- Senp2 (SUMO/sentrin specific peptidase 2): Senp2<tm1Whsu>/Senp2<tm1Whsu> PMID:19090619
- Setd5 (SET domain containing 5): Setd5<tm1a(EUCOMM)Wtsi>/Setd5<tm1a(EUCOMM)Wtsi> PMID:29539633
- Smchd1 (SMC hinge domain containing 1): Smchd1<MommeD1>/Smchd1<MommeD1> PMID:18425126
- Smg1 (SMG1 nonsense mediated mRNA decay associated PI3K related kinase): Smg1<tm1b(EUCOMM)Hmgu>/Smg1<tm1b(EUCOMM)Hmgu> PMID:29539633
- Spint1 (serine protease inhibitor, Kunitz type 1): Spint1<Gt(OST380474)Lex>/Spint1<Gt(OST380474)Lex> PMID:17174946; Spint1<tm1Bug>/Spint1<tm1Bug> PMID:16983341
- Sqle (squalene epoxidase): Sqle<tm1a(EUCOMM)Wtsi>/Sqle<tm1a(EUCOMM)Wtsi> PMID:29539633
- Supt3 (SPT3, SAGA and STAGA complex component): Supt3<tm1a(EUCOMM)Hmgu>/Supt3<tm1a(EUCOMM)Hmgu> PMID:29539633
- Taf10 (TATA-box binding protein associated factor 10): Taf10<tm1.1Lzt>/Taf10<tm1.1Lzt> PMID:12773572
- Thbd (thrombomodulin): Thbd<tm2Rdr>/Thbd<tm2Rdr> PMID:12579195
- Timmdc1 (translocase of inner mitochondrial membrane domain containing 1): Timmdc1<tm1b(EUCOMM)Wtsi>/Timmdc1<tm1b(EUCOMM)Wtsi> PMID:29539633
- Tlk2 (tousled-like kinase 2 (Arabidopsis)): Tlk2<tm1.2Strc>/Tlk2<tm1.2Strc> PMID:28708136
- Tln1 (talin 1): Tln1<tm1Crit>/Tln1<tm1Crit> PMID:11084655; Tln1<tm3Crit>/Tln1<tm3Crit> PMID:11084655
- Trrap (transformation/transcription domain-associated protein): Trrap<tm1.1Zqw>/Trrap<tm1.1Zqw> PMID:11544477
- Trub2 (TruB pseudouridine (psi) synthase family member 2): Trub2<tm2a(EUCOMM)Wtsi>/Trub2<tm2a(EUCOMM)Wtsi> PMID:29539633
- Txn1 (thioredoxin 1): Txn1<tm1Mmt>/Txn1<tm1Mmt> PMID:8812119
- Vhl (von Hippel-Lindau tumor suppressor): Vhl<tm1Wml>/Vhl<tm1Wml> PMID:9256442
- Virma (vir like m6A methyltransferase associated): Virma<tm1a(KOMP)Wtsi>/Virma<tm1a(KOMP)Wtsi> PMID:29539633
- Vps33b (vacuolar protein sorting 33B): Vps33b<tm1a(EUCOMM)Wtsi>/Vps33b<tm1a(EUCOMM)Wtsi> PMID:29539633
- Washc2 (WASH complex subunit 2): Washc2<tm2b(KOMP)Wtsi>/Washc2<tm2b(KOMP)Wtsi> PMID:29539633
- Wrap53 (WD repeat containing, antisense to Trp53): Wrap53<tm1b(EUCOMM)Wtsi>/Wrap53<tm1b(EUCOMM)Wtsi> PMID:29539633
- Zfp36l1 (zinc finger protein 36, C3H type-like 1): Zfp36l1<tm1Seb>/Zfp36l1<tm1Seb> PMID:17013884

Further genes annotated to more specific terms (110):
Cited1, Arid1a, Rptor, Dlx3, Ehmt2, Alkbh1, Pbrm1, Socs3, Cops2, Prl4a1, Kdm6a, Hsd17b2, Egln1, Dlk1, Lonp1, Nrk, Elp1, Peg10, Recql4, Znhit1, Ptp4a2, Pmm2, Prl7d1, Rbpj, Syna,
Rybp, Nipbl, Pdcd7, Sp3, Tfap2c, Mga, Asb4, Exosc2, Enpp2, Txnrd1, Fen1, Csnk2b, Pnpla6, Dnm1l, Kansl3, Cul3, Gcm1, Ttpa, Hgf, Met, Gt(ROSA)26Sor, Syde1, Aurkb, G6pdx, Stk11,
Fbxw8, Zfat, Nup93, Nodal, Mdfi, Rtel1, Vps4b, Snx13, Tfdp1, Synb, Ssb, Elavl1, Csf2, Comt, Eny2, Med1, Fzr1, Mecr, Tead4, Cul7, Frs2, C3, Prdm1, Akt1, Hdac8,
Vps53, Zpr1, Chtop, Raf1, Pcgf6, Cdk12, Dusp9, Rad54l2, Elf5, Itgb3, Slc38a4, Itgb7, Ddx3x, Bmp5, Birc5, Ascl2, Myh9, Hsf1, Jup, Hand1, Gab1, Sall4, Gab3, Numb, Epcam,
Csde1, Cdkn1c, Plac1, Phlda2, Erf, Osbp, Gjb3, Sox2, Gjb5, Apela

Phenotype: abnormal trophoblast layer morphology
any structural anomaly of the mesectodermal cell layer arising from the trophectoderm that erodes the uterine mucosa and contributes to the formation of the placenta
Identifier: MP:0005031
Parent terms: is a abnormal placenta morphology
Child terms with annotated genes: abnormal spongiotrophoblast layer morphology (72); abnormal trophoblast giant cell morphology (105); abnormal syncytiotrophoblast morphology (6)
